# natural killer cell mediated cytotoxicity (GO:0042267)

Organism: Mus musculus
Source: miEAA, GO Annotations indirect mature

microRNAs (48):
mmu-miR-105, mmu-miR-592-5p, mmu-miR-1981-5p, mmu-miR-3082-5p, mmu-miR-1971, mmu-miR-3074-5p, mmu-miR-139-5p, mmu-miR-204-5p, mmu-miR-188-5p, mmu-miR-425-5p, mmu-miR-5113, mmu-miR-5104, mmu-miR-135a-2-3p, mmu-miR-297b-5p, mmu-miR-466i-3p, mmu-miR-181a-5p, mmu-miR-295-3p, mmu-miR-291a-3p, mmu-miR-665-3p, mmu-miR-1894-5p, mmu-miR-211-5p, mmu-miR-10a-5p, mmu-miR-3090-3p, mmu-miR-362-3p, mmu-miR-297c-5p,
mmu-miR-302a-3p, mmu-miR-194-5p, mmu-miR-5125, mmu-miR-329-3p, mmu-miR-692, mmu-miR-5127, mmu-miR-3110-5p, mmu-miR-1955-5p, mmu-miR-218-5p, mmu-miR-3102-3p, mmu-miR-294-3p, mmu-miR-302d-3p, mmu-miR-669d-5p, mmu-miR-466f-5p, mmu-miR-297a-5p, mmu-miR-339-5p, mmu-miR-669n, mmu-miR-30e-5p, mmu-miR-10b-5p, mmu-miR-706, mmu-miR-150-5p, mmu-miR-302b-3p, mmu-miR-3103-3p
